physical disorder
Drosophila melanogaster, Alliance of Genome Resources disease annotations

A disease that has material basis in a genetic abnormality, error with embryonic development, infection or compromised intrauterine environment.

Identifier: DOID:0080015
Synonyms: congenital disorder
Parent terms: is a disease
Child terms with annotated genes: congenital hypothyroidism (37); congenital stationary night blindness (15); visceral heterotaxy (29); congenital muscular dystrophy (18); orofacial cleft (57); congenital generalized lipodystrophy (6); severe congenital neutropenia (11); primary congenital glaucoma (5); congenital bile acid synthesis defect (10); congenital intrinsic factor deficiency (1); congenital adrenal hyperplasia (12); spondyloepiphyseal dysplasia with congenital joint dislocations (2); renal-hepatic-pancreatic dysplasia (1); omphalocele (1); agnathia-otocephaly complex (2); lethal congenital contracture syndrome (10); congenital chylothorax (1); autosomal recessive congenital ichthyosis (29); congenital central hypoventilation syndrome (5); T-cell immunodeficiency, congenital alopecia, and nail dystrophy (1); congenital diarrhea (16); immune dysregulation, neurodevelopmental defects, and colitis (1); neural tube defect (45); Compton-North congenital myopathy (1); congenital myopathy 4A (2); congenital fibrosis of the extraocular muscles (6); bladder exstrophy-epispadias-cloacal exstrophy complex (1); cleft palate-lateral synechia syndrome (1); multiple congenital anomalies-hypotonia-seizures syndrome (8); caudal regression syndrome (2); autosomal dominant congenital deafness with onychodystrophy (1); arthrogryposis multiplex congenita (45); lethal congenital glycogen storage disease of heart (1); developmental and epileptic encephalopathy 117 (2); congenital mirror movement disorder (5); congenital leptin deficiency (2); large congenital melanocytic nevus (1); congenital lactase deficiency (1); cryptophthalmia (1); congenital bilateral absence of vas deferens (1); MLS syndrome (2); congenital megabladder (1); blepharophimosis (5); Klippel-Feil syndrome (2); imperforate anus (15); hypospadias (16); gastroschisis (4); polydactyly (26); congenital hypoplastic anemia (45); Leber congenital amaurosis (31); congenital heart disease (316); myotonia congenita (4); congenital afibrinogenemia (4); congenital nervous system abnormality (222); congenital myasthenic syndrome (25); congenital diaphragmatic hernia (32); congenital structural myopathy (31); congenital disorder of glycosylation (63); congenital hemolytic anemia (67); Congenital Foot Deformities (35)
Further genes annotated only to more specific terms: 1044
Evidence codes: IEA electronic annotation

Associated genes (3):
- btl (breathless): implicated via orthology, IEA based on FGFR1 (Hsa)
- dpp (decapentaplegic): implicated via orthology, IEA based on Bmp4 (Mmu)
- htl (heartless): implicated via orthology, IEA based on FGFR1 (Hsa)
